platelet alpha granule
Homo sapiens, Harmonizome dataset COMPARTMENTS Text-mining Protein Localization Evidence Scores

A secretory organelle found in blood platelets, which is unique in that it exhibits further compartmentalization and acquires its protein content via two distinct mechanisms: (1) biosynthesis predominantly at the megakaryocyte (MK) level (with some vestigial platelet synthesis) (e.g. platelet factor 4) and (2) endocytosis and pinocytosis at both the MK and circulating platelet levels (e.g. fibrinogen (Fg) and IgG). (Gene Ontology, GO_0031091)

Set type: cellular component
Association: protein-cellular component associations from automated text-mining of biomedical literature
Measurement: association by text-mining

Genes (75):
- PF4 (platelet factor 4)
- PPBP (pro-platelet basic protein)
- MMRN1 (multimerin 1)
- VWF (von Willebrand factor)
- SELP (selectin P)
- THBS1 (thrombospondin 1)
- ITGA2B (integrin subunit alpha 2b)
- F5 (coagulation factor V)
- TREML1 (triggering receptor expressed on myeloid cells like 1)
- AZU1 (azurocidin 1)
- F2R (coagulation factor II thrombin receptor)
- PF4V1 (platelet factor 4 variant 1)
- RAB6C (RAB6C, member RAS oncogene family)
- TGFB1 (transforming growth factor beta 1)
- VPS33B (VPS33B late endosome and lysosome associated)
- F3 (coagulation factor III, tissue factor)
- THBD (thrombomodulin)
- PLAT (plasminogen activator, tissue type)
- SKIC3 (SKI3 subunit of superkiller complex)
- PROC (protein C, inactivator of coagulation factors Va and VIIIa)
- SPARC (secreted protein acidic and cysteine rich)
- PLG (plasminogen)
- TSR2 (TSR2 ribosome maturation factor)
- SERPINE1 (serpin family E member 1)
- THPO (thrombopoietin)
- F8 (coagulation factor VIII)
- FN1 (fibronectin 1)
- PROS1 (protein S)
- SERPINE2 (serpin family E member 2)
- COX5A (cytochrome c oxidase subunit 5A)
- VIPAS39 (VPS33B interacting protein, apical-basolateral polarity regulator, spe-39 homolog)
- THBS4 (thrombospondin 4)
- CD63 (CD63 molecule)
- CCL3L1 (C-C motif chemokine ligand 3 like 1)
- SERPINC1 (serpin family C member 1)
- CCL17 (C-C motif chemokine ligand 17)
- ADAMTS13 (ADAM metallopeptidase with thrombospondin type 1 motif 13)
- ESAM (endothelial cell adhesion molecule)
- CXCL1 (C-X-C motif chemokine ligand 1)
- APP (amyloid beta precursor protein)
- ALB (albumin)
- RFK (riboflavin kinase)
- SRGN (serglycin)
- SCAMP2 (secretory carrier membrane protein 2)
- F2 (coagulation factor II, thrombin)
- TSR1 (TSR1 ribosome maturation factor)
- COL3A1 (collagen type III alpha 1 chain)
- MPL (MPL proto-oncogene, thrombopoietin receptor)
- TBX2 (T-box transcription factor 2)
- EMILIN1 (elastin microfibril interfacer 1)
- GATA1 (GATA binding protein 1)
- CCL18 (C-C motif chemokine ligand 18)
- LAMA5 (laminin subunit alpha 5)
- CD47 (CD47 molecule)
- COMP (cartilage oligomeric matrix protein)
- CXCL8 (C-X-C motif chemokine ligand 8)
- GP6 (glycoprotein VI platelet)
- TFPI (tissue factor pathway inhibitor)
- STX4 (syntaxin 4)
- PDGFA (platelet derived growth factor subunit A)
- NT5C (5', 3'-nucleotidase, cytosolic)
- HRG (histidine rich glycoprotein)
- MCRIP2 (MAPK regulated corepressor interacting protein 2)
- AQP7 (aquaporin 7)
- CCL7 (C-C motif chemokine ligand 7)
- CD36 (CD36 molecule (CD36 blood group))
- CCL22 (C-C motif chemokine ligand 22)
- APLP2 (amyloid beta precursor like protein 2)
- PLAU (plasminogen activator, urokinase)
- GAS6 (growth arrest specific 6)
- SNAP23 (synaptosome associated protein 23)
- ARID1A (AT-rich interaction domain 1A)
- IL11 (interleukin 11)
- RAB27B (RAB27B, member RAS oncogene family)
- LGMN (legumain)
